Organism: Homo sapiens
Source: Enrichr library Virus-Host PPI P-HIPSTer 2020
Set type: human proteins that interact, or are predicted to interact, with a virus or viral protein
Resource: http://phipster.org/

Genes (46):
COL6A3 RAD23B SPINT1 YWHAH MAGOH GRB2 SUMO2 WFDC8 BRCA1 UBC SQSTM1 COL28A1 SPINT2 WFIKKN2 AP2A1 SPINT4 ATM APLP2 YWHAB TFPI2 EP300 DDX3X COL7A1 STAT3 YWHAG
YWHAE ARRB2 PAPLN STAT1 CUL1 APP PAICS SFN YWHAZ WFIKKN1 SMARCA5 AMBP SRC CSNK2A1 TFPI YWHAQ VCP FN1 SPINT3 EPPIN UBD

Set: West Nile virus lineage 2 nonstructural protein NS3 (gene: flavivirus polyprotein)
